Organism: Homo sapiens
Source: KEA3, The Kinase Library library
Content: substrates predicted from peptide-array kinase motifs

Predicted substrates (708):
KANSL2, ARHGEF28, U2SURP, TAF4, GLO1, CERS2, XAB2, AATF, UTP18, TYMP, CAMSAP3, GIGYF1, SPAG1, HDAC2, ZNF622, FAN1, AKAP8, KTN1, IGF2R, TAX1BP3, LYAR, ERCC6L, RAD9A, ZNF581, RILP,
NUP107, GPAM, CEP89, SIPA1L1, CHD9, CALCA, SLBP, GLUD1, EIF3A, MFAP1, JMY, BMAL1, CCNF, PDCL, MYLK, FANCM, BRPF1, MED14, ZRANB2, CTDP1, PDAP1, SLC9A5, PLEC, WASHC2C, SAXO6,
EIF2B5, ZNF511, KIRREL1, LYST, NPHP1, KDM2B, MCRS1, VEZT, MATR3, MAP3K11, BRAP, TRAPPC12, RBM10, SNAPC4, MICALL2, NAP1L4, PURB, MRTO4, HAUS7, SPP1, SUZ12, SMARCC2, PDIA5, CBX1, AHNAK2,
NIPBL, ADISSP, GAK, BIN2, USP39, LIN37, KMT2B, SURF6, ZNF513, BLOC1S3, CACYBP, NFATC2, BRCA1, MPHOSPH10, MYBL1, RET, SMARCA4, C2CD4C, ERCC6, POLR1A, C2CD3, TTN, NKAP, PSEN2, RBMY1D,
STT3B, DCLK1, SUPT6H, FANCD2, UBR5, STAC2, RFX1, UPF1, MRE11, CBX5, LIME1, FBP2, TTF1, NHSL2, GALNT11, MRPL1, DDX10, HRC, AMOT, CEP120, PPP1R1B, N4BP2, SDAD1, NOTCH1, NOL8,
ZNHIT6, TMEM179B, ASH2L, NCOR1, TMEM63A, NFX1, DNAJC2, SACK1B, PSME3, YARS1, ATRX, GRAMD2B, PBRM1, CHD2, BCAR3, NUCLEOLIN, NSD1, UGT1A3, PEX14, EPC2, NFATC2IP, VAT1L, MBP, SMARCC1, USP20,
PLEKHG6, NOL10, SRCAP, TRMT1, GTPBP4, ZNF644, IGFBP3, TGS1, DSP, AQP4, CDKN3, CLPX, SART1, PTDSS1, KIZ, APPL1, SARNP, HEXIM2, VRK3, SEC62, EBAG9, AIF1, RANBP3, NDE1, PRKAR2A,
TICRR, PDCD4, FAM177A1, CDCA7L, UBR4, BEND3, ZC3H8, MCM7, ELOA, RNF113A, TMX3, HNRNPF, CIT, RPRD2, FLT3, ARK2N, BRD2, AKAP11, PHC2, PHF20L1, GPALPP1, MAST3, TJP2, PHF14, DDX46,
ESF1, GPN1, FAM169A, IP6K2, SMARCA2, TTC4, RCSD1, TDRD3, ARHGEF12, REL, MDM2, MTRES1, LIMCH1, GPATCH8, XPC, XRN2, PDZD8, LARP1B, BZW2, KAT6A, PTK2B, STC2, NFKB1, LUC7L3, PDHA2,
FGA, CDYL, TMEM94, RIOK2, GNAI3, KLHDC4, STK26, TCF3, BIRC6, LRATD2, VAMP8, IRX3, MICAL3, SUCLG2, GOLGA4, DNAJB2, PRKDC, CCDC8, JRKL, BRF2, PCLO, USP54, LAPTM5, USP16, NPM3,
PAK2, AREL1, ME1, CHD3, PHACTR4, DIP2A, PJA2, PPIP5K2, YJU2, USP14, SYTL4, CHERP, BRF1, PAK1, NOM1, FAM174B, GBF1, DNTTIP2, ATG4C, CEP164, NOP2, BOD1L1, BRD3, EZH2, CDS2,
IQCE, ARHGEF26, SETD2, COX7C, CWC27, NES, TMF1, ZEB1, GNL2, RBMY1A1, TMEM131, RBMX, MDC1, ZC3H4, PRPF38A, TRIM44, YWHAG, RBM33, RPS3, UBAP2, GSE1, SF3A3, RBMY1F, ATL1, ANKS1A,
ZNF7, PTEN, KDM1A, PDHA1, RREB1, NFKB2, ZNF579, TPM2, HP1BP3, SCML2, TYSND1, GPATCH2L, NRCAM, HTATSF1, KIF4A, RETREG3, NGRN, CXXC1, ACIN1, LEMD3, TNS1, RANBP2, ERCC6L2, FNIP1, UBE2O,
CPSF7, RBMXL1, EGLN1, PRKAA1, ZFC3H1, UBN2, SNRNP70, GEN1, MTSS2, EAPP, RIC8B, ICE1, PPP4R3A, DES, SKI, ALMS1, DTD1, TPM4, SYDE1, MTURN, ANTXR1, CNKSR2, RFC1, ZNF511-PRAP1, DDX54,
RBMY1E, ATXN2, ADNP, EIF1AD, HDAC6, FBH1, PACS1, HNRNPD, ANKHD1, BIVM-ERCC5, IWS1, CRACDL, MIER3, RASEF, SLC20A1, RBMY1J, PER1, BRD9, SNX1, MYBBP1A, CTAGE8, ZCCHC2, IRX5, ACACA, NPM1,
EEF1AKMT3, MDN1, POGZ, TSR1, SYNM, RCAN3, MLIP, ETS1, BAZ1B, SGCB, LARP6, AKAP13, CEP68, PNN, PA2G4, LRRFIP1, WBP11, MCM3, DENND2B, YTHDC2, SMARCAD1, CTAGE9, LRBA, AP3D1, TCEAL4,
ZRANB3, RIPK4, CCAR1, RBPJ, TMEM119, LPIN2, CENPC, CLINT1, EIF3B, STIL, LIG1, FRMD3, SNX6, DZIP1, MYO18A, SGTB, PCM1, GRIA1, SERPINH1, USP48, LZTS2, BRD4, MLPH, RIC8A, UTP14A,
CCPG1, CSRNP1, OTUD5, XRCC6, HSPA4, CETN2, MGA, KCNMB4, LSR, TTC1, IL1A, DLGAP5, TFIP11, PACSIN2, HIRIP3, CTDSPL2, SETMAR, CDC123, HSPD1, GOLIM4, RFX3, MICAL1, FAM110C, PDS5A, PTK2,
TNFAIP8, MAOB, KIAA0232, DDX21, ZNF740, PDZD4, SIGIRR, PRRC2C, EIF4B, RIF1, PGRMC2, AFF4, ORC2, FBXW9, HMOX2, TMX1, CEP170B, CDC25B, NAV2, RTN1, LUC7L, ESCO1, NEB, MACC1, GCFC2,
THOC5, CDC5L, BRD1, WASHC2A, USP47, CD3G, MAGEC1, PBXIP1, IRX2, EPB41L1, PPP1R8, RBBP6, GCOM1, TWIST1, DDX41, SLC6A15, TUBB3, ZCRB1, PEBP1, DMXL2, SLC39A3, FLNB, PIK3AP1, ARID4A, PPIG,
PTPN12, MIS18BP1, CEP44, NCK1, ACKR3, IFFO1, RBMY1B, PDS5B, SORBS1, BNIP3, PAF1, MLLT3, CHD4, RELA, BEGAIN, NOP58, MIER1, SLU7, KDM4C, SEPTIN8, TJP1, DKC1, SNX4, TBC1D2B, SPECC1L,
EPC1, NEK1, SRRM2, SEC63, MAST2, CDC37, TCOF1, USP28, MSH6, EVI5, ARHGAP32, RRP15, ACE, CTPS2, ERCC5, CIC, VPS4A, PCNP, RPL22L1, ANK3, NFRKB, CTNND1, RIN2, LEO1, ZFAND3,
KIAA1143, COPB1, CEBPZ, PRKCB, LIMA1, WDR43, SLC4A2, BZW1, PALS2, FAM193A, AKAP9, PCYT1A, TMX4, CTAGE6, FLCN, CLSPN, ZDBF2, FYB1, SND1, CHAF1A, DEK, PDXDC1, STK4, NUMBL, TP53BP1,
SRRM1, TPH2, RBM5, ZC3H18, NUP50, USP15, NEFL, CTAGE15, RBMY1C, RSF1, RICTOR, FCER2, EPS15, SSBP1, RIOK3, RAPGEF6, CTAGE4, NFKBIL1, BAZ1A, PPARGC1B, ATN1, BABAM1, GYS1, FBXO9, ZNF318,
WASF2, ZNF704, KSR1, PPAN-P2RY11, RAD17, PCGF6, JAG1, EIF3F, CLASP1, NOLC1, TACC1, NUCKS1, KRI1, APC, HERC1, GSX2, SGK3, GPRASP2, PECAM1, SASH1, G3BP2, LTV1, PHF8, PRDM4, NAV3,
NUDC, HNRNPDL, SPDEF, SRSF11, CTNNA1, FBLN2, RCOR2, MON1A, RRN3, CHID1, ZNF638, NCOR2, ELAVL1, ARFGEF3, RSPH1, PRKAR1A, PIK3R1, SUB1, ZBTB7A, CCDC9, IRS4, SUN2, ARID4B, PAWR, BLM,
SETD1B, PAM, TRPM7, CERS5, BRMS1, NKTR, TXN, RERE, CBX3, NOC2L, PRRC2B, TSC22D2, TCEAL2, PPP1R15B, PHF10, FTO, NXF1, PITPNM2, CENPU, RAPH1, AKNA, PPAN, CADPS, NOB1, DYNC2I1,
NAV1, DCLRE1C, HNF1A, MLLT1, APMAP, RHOT2, ADGRL2, MIA2, FTSJ3, CFDP1, NOP14, SURF2, PHIP, ACTR6, TMPO, NOL12, FBL, STX17, ATG4B, SNX19, WAPL, POLR2M, SESN1, DYNC1LI2, TPM3,
MBD1, SHOX, SIRT1, TEX2, SENP6, SET, DCBLD2, FIP1L1

Kinase: GRK5 (G protein-coupled receptor kinase 5)
